Set: scara3
Organism: Homo sapiens
Source: Harmonizome dataset GeneRIF Biological Term Annotations
Set type: biological term
Association: gene-biological term associations from literature-supported statements describing functions of genes
Measurement: association by literature curation
scavenger receptor class A, member 3. This gene encodes a macrophage scavenger receptor-like protein. This protein has been shown to deplete reactive oxygen species, and thus play an important role in protecting cells from oxidative stress. The expression of this gene is induced by oxidative stress. Alternatively spliced transcript variants encoding distinct isoforms have been described. [provided by RefSeq, Jul 2008] (NCBI Entrez Gene Database, 51435)

Genes (2):
SCARA5, SCARA3
